Organism: Mus musculus
Source: MSigDB 2026.2.Mm, Mammalian Phenotype Ontology

Members (8):
Bcl11a Dclre1c Pax5 Polb Poll Prkdc Rag1 Tcf3

Gene list: MP_ABNORMAL_IMMUNOGLOBULIN_HEAVY_CHAIN_V_D_J_RECOMBINATION
any anomaly in the process by which V, D, and J gene segments of the immunoglobulin heavy chain are recombined
Exact source: MP:0008760
